# ganglioside biosynthetic process

Organism: Gallus gallus
Source: Gene Ontology annotations
Aspect: biological process
Evidence codes: IBA biological aspect of ancestor; IEA electronic annotation

The chemical reactions and pathways resulting in the formation of gangliosides that begins with the synthesis of a tetrasaccharide core Gal-beta-1,3-GalNAc-beta-1,4-Gal-beta-1,4-Glc-ceramide. This core can be further elongated with the sequential addition of various carbohydrate units including the addition of one or more sialic acid residues.

Genes annotated directly (3):
- ST6GALNAC4 (ST6 N-acetylgalactosaminide alpha-2,6-sialyltransferase 4): involved in, IBA
- ST6GALNAC6 (ST6 N-acetylgalactosaminide alpha-2,6-sialyltransferase 6): involved in, IBA
- ST6GALNAC5 (ST6 N-acetylgalactosaminide alpha-2,6-sialyltransferase 5): involved in, IBA

Genes annotated directly: involved in, IEA (5):
B4GALT5 B4GALT6 ST3GAL2 ST3GAL3 ST8SIA6

Identifier: GO:0001574
Synonyms: ganglio-series glycosphingolipid biosynthesis; ganglioside anabolism; ganglioside biosynthesis; ganglioside formation; ganglioside synthesis
Parent terms: is a ganglioside metabolic process; is a glycosphingolipid biosynthetic process; is a ceramide biosynthetic process
